# interleukin-4-mediated signaling pathway (GO:0035771)

Organism: Mus musculus
Source: miEAA, GO Annotations indirect mature

microRNAs (3):
- mmu-miR-135a-2-3p
- mmu-miR-151-5p
- mmu-miR-23a-3p
